Curated Gene Ontology annotations of one organism
Evidence codes: EXP inferred from experiment; IDA direct assay

ice binding (molecular function, GO:0050825)
- AFP (Ice-binding protein): enables, IDA PMID:24699650

extracellular region (cellular component, GO:0005576)
- AFP: located in, EXP PMID:20067781; located in, EXP PMID:22426061; located in, EXP PMID:23203635

Organism: Leucosporidium sp. AY30
